# regulation of vascular associated smooth muscle cell proliferation

Organism: Danio rerio
Source: Gene Ontology annotations
Aspect: biological process
Evidence codes: IMP mutant phenotype

Any process that modulates the frequency, rate or extent of vascular smooth muscle cell proliferation.

Genes annotated directly (1):
- gmds (GDP-mannose 4,6-dehydratase): acts upstream of or within, IMP PMID:34400136

Identifier: GO:1904705
Synonyms: regulation of vascular smooth muscle cell proliferation; regulation of VSMC proliferation
Parent terms: is a regulation of smooth muscle cell proliferation
Regulates: regulates vascular associated smooth muscle cell proliferation
